# hsa-miR-4292

Organism: Homo sapiens
Source: Harmonizome dataset TargetScan Predicted Nonconserved microRNA Targets
Set type: microRNA
Association: target gene-microRNA associations predicted using nonconserved miRNA seed sequences
Measurement: association by computational motif search

Genes (716):
TMX4, SLC26A11, WEE2, GARS1, CXCL5, C19orf73, SAMD14, ZNF618, ZSCAN9, TRIP13, PSTPIP1, NSMCE3, POLQ, FBXO4, STYK1, RNF220, C11orf52, NCAN, FBXO33, ARHGAP30, SLC25A12, APRT, HIGD2A, DRC9, ADAM30,
LHX9, MCM9, INPP5F, METTL1, NUDT13, IL1RAP, CLEC14A, CNDP2, CDCA3, RNF32, PSMB8, NPY4R, FHL2, MTRFR, SLFNL1, SLC26A9, P4HB, BTBD6, LRIG2, CNTN4, DTWD1, ZNF787, TBC1D2, HTR3A, ZXDC,
RHEX, ITGAD, XKR7, CHRNA2, TGM2, HPCAL1, JAKMIP3, GLYAT, IL15, PON1, FOXA2, AOPEP, CASR, ZNF691, GPD1, KRT76, CORO7, TRPC5OS, SCFD2, MYL3, FARSA, SENP5, SPATA8, LIMS4, ARHGAP36,
USH2A, NFAM1, NUDT16L1, SWI5, RITA1, CBX6, SLC26A10P, CERS5, HLA-DMA, CPNE5, SLC1A5, ABHD4, ABCC2, LONP1, RNPEPL1, ALDH1L1, TMPRSS2, RALGPS1, NFKBIE, PYGO2, IGHMBP2, LIMS3, MAP3K14, MOG, ZNF507,
ZNF22-AS1, STAT2, KCNH2, TRIM2, SVOP, ECI1, SLC39A2, BCL3, HAVCR2, WDR47, KAT7, MS4A15, RIMKLA, ZNF862, LTK, IQGAP3, XPO7, KIAA0040, SGCG, TNFRSF11A, HOXB9, POLR1D, SGSM3, INTS5, CARD6,
SPAG11B, ST7, PTGIR, ASB4, SORBS3, CARMIL3, BPI, VKORC1, SLC26A1, HEPN1, GJB3, FAHD2A, TGM3, IFFO2, TLCD2, PPP1R11, PIF1, PIGQ, TMT1B, RBM19, CCNF, GAA, TEX13B, CARHSP1, FBXL20,
SPAG11A, LRRC55, RASGRP4, FABP6, ZNF335, KCNG4, HECW2, PRRG2, ICOSLG, CATSPER2, ITGA11, RIC8A, RHBDF2, AK8, TMEM8B, KCNK15, CDC14B, TM9SF4, WFDC12, CCL21, FADS6, RASL12, MMEL1, PDGFRB, PARP1,
CD177, RHOJ, RGS11, CEP70, SLC34A2, PRSS33, ARHGAP10, RAX, GPR156, INMT, COMT, ZDHHC23, SYNPO, PMPCA, GARIN3, FAHD2B, EXOC3L4, TEAD2, GARRE1, RRP36, COXFA4L2, LTBP3, CXorf38, ZNF584, FBXO17,
SF3A1, SLC12A7, ZBTB40, TMBIM1, NINJ1, MAN1C1, KDM2A, ETV6, CEBPA, AQP6, PPP5D1P, CLN6, HDAC4, RGMB, TOR1A, BEST3, AP3D1, SSTR3, CCDC102A, HS1BP3, GYPC, TMPRSS4, MFRP, HEMK1, IFNGR1,
GREB1, LPAR5, KIRREL1, SURF6, KMT5C, RCN3, CCDC32, ADAT2, SLC25A29, PRLR, LFNG, HRAS, DDR1, TBX15, SPPL2B, GNGT2, EGFLAM, GRAPL, SOX5, UBTD1, PSRC1, HDAC5, TM2D2, CDH23, NRIP3,
TMPPE, MYPOP, IL13, SUFU, CMTM4, ZNF786, ISYNA1, MRPS25, RPGRIP1L, INCA1, SULT2A1, CALCOCO1, RELT, MRPS16, AMER1, SMO, DGAT1, CLMB, CEP85, LMBR1L, PRH2, PPP2R5A, TMEM214, BBS1, RAB3D,
ARHGAP1, PGPEP1, GABARAPL1, RAP1GAP, TOR2A, KRTAP12-2, CHMP6, EPHB4, C6orf89, INTS3, ATXN7L3B, PGC, CTLA4, CAPS, SPATA2L, DNAJB7, NFRKB, ADAMTS6, KCNJ11, TIMM22, GSK3B, CLSTN2, WDR45B, KIAA0753, STARD9,
SLC45A4, ABCC1, CNNM2, SEZ6, MAPK11, NYAP1, LPAR2, COL11A2, NOL3, TAL2, SEC31B, UCN2, DCTN4, ARFRP1, CD80, TRIM10, HSPG2, GPS1, BCL2L2-PABPN1, OSCP1, TLL2, PRPF31, SNX32, ARSB, NYX,
SLC39A3, ARHGEF16, CRACD, LRRK1, PABPN1, RAB11FIP5, SS18, CD300LB, TYSND1, CD79B, CDPF1, PDZD4, CLDN5, TERT, CDK20, CRTAC1, CXCR5, TESMIN, PHYHIP, EHD3, LY6E, SCN4B, SLC35E4, PAQR7, LDLR,
PIP5K1C, CIMAP3, PHF19, JPH2, GFI1B, ILF3, ARHGAP27, ZNF530, RARRES2, DMWD, UBR1, TDG, ICAM1, STMN3, AP1M1, C21orf58, CSRNP1, C2CD4C, KLHL31, PTBP3, ZFAND1, UNC45B, CPLX4, MXRA8, RANGAP1,
ALPP, NBL1, DRD1, SRSF10, SLC8A2, OPALIN, ACO1, PIGV, SYT2, ARFGAP1, TNFSF8, LHFPL4, GCK, OLFML3, KCNC1, ZNF497, ZNF816-ZNF321P, RCC2, RAPGEFL1, DIO3, BGN, TBC1D26, LETM1, PLA2G15, COPS7B,
DCAF17, PDE6C, SEC16A, CLBA1, MDGA1, PDE6G, PFN2, SLC35A2, CDR2L, IGFL1, EDN2, TSPAN15, ZNF74, SS18L1, MICOS10-NBL1, TRMU, MAPDA, APCDD1L, MYO7B, ALG1, CLLU1, ARNT2, DENND1A, SHISAL1, LRRFIP1,
HPS1, TNIP3, KATNIP, CD59, PDHX, FOXP4, SLC8B1, PDLIM2, CD6, JUP, ERGIC1, KNDC1, CHMP1A, NECTIN1, NRBP2, VSTM4, TIMM44, ERP29, MED15, TXN2, VSTM2L, MYORG, FLT1, TPM3, CCNA2,
SNX29, ARGLU1, FIBCD1, TMEM11, ADAM12, SH3GL1, CEMIP2, DDIAS, GATA2, CLDN3, CNST, ANO10, IL10RA, FAM228A, CD44, MGRN1, B3GALNT2, PTPN9, HIC1, PNMA8A, NRG2, C19orf12, SYK, AMOT, SP1,
NMUR1, DHRS7B, TP53I11, ZNF395, PLEKHF1, EPB41L4A, CREB3L3, C1QL3, PRRT1, SPSB4, DMGDH, CCNJL, UMPS, PROK1, TPRX1, FBXO40, SLC7A8, LCNL1, PHF20L1, MTTP, ARRDC2, ARMC7, PCYT2, PLEC, WFIKKN2,
LSMEM1, PLD3, BNC1, SFXN5, ITM2C, KLF17, L3MBTL2, AKR7A3, RGS5, DENND4C, GSPT1, TBC1D16, OSBPL3, PTGDR2, MED22, SGTA, PTPRQ, ISCA1, TAP2, GPR68, FAM217B, ID1, ID2, KLF11, KCNC4,
NGEF, BANP, SYNGAP1, PNLIPRP3, PHLPP2, GJA5, RAB11FIP4, VASP, KY, ARHGDIA, CCDC93, TACC2, SYNGR1, GRINA, XIAP, FAM227A, CBX7, SPEN, ZNF549, TRARG1, TTBK1, SGO1, UBR7, FLVCR2, EPS8,
C10orf120, TMEM217, TMEM65, AP3M1, CDK5R1, RNF112, CHRDL1, IQSEC3, ZBTB5, OBI1, RTN3, HHIPL1, PIN4, CDC25A, PAX8, ABCF2, MED20, C8orf82, PADI1, PSD4, SMAD9, DZIP1L, MIEF2, PPP1CB, COPZ2,
CLIP2, SLC22A6, RPE, MAP2K7, ZBTB7C, CACTIN, SBF2, SPG7, KRT79, C14orf180, SH3BGR, ZNF641, TMEM132C, PAK5, IHO1, ANKS6, ART1, BOD1, KIFC1, ERBB2, ALDH3B2, SLC23A2, DIAPH1, LSMEM2, MIEN1,
UBE2G2, TPBGL, PHF24, CAT, STK11IP, SYT6, TTC38, ASPHD2, MED29, SWT1, IL12RB2, ARVCF, PRR34, AGPAT4, CD2BP2, AKR7L, ADGRL3, OPN4, FBXO25, SRRM2, MYNN, PDE4C, PI4KB, LTA, MYDGF,
IL32, GC, ECE2, GRIK3, ARRB1, MPZL1, MAPK8IP3, SEPTIN6, VWA5A, BAIAP2, RORB, F8, TARDBP, MMP14, LIG1, ASB5, CLEC17A, RIMS4, MOB1B, KLF12, GLYCTK, MAT2A, KRT222, RPEL1, ATP6AP1,
IKBKE, ATG2B, CYLD, C10orf71, COLEC12, SDK1, HPCAL4, GLIS2, TNFAIP1, ENTPD1, TRIM38, GUK1, TEX22, SPDYE6, GGA3, LIMK2, DCAF7, SSR3, WDR5, PRR23A, ST14, KANK1, SCPEP1, FADS1, RUFY3,
LMF2, RHOF, CBFA2T3, RIPOR2, ZMAT3, NTSR1, PIM3, NGFR, SLC25A20, ANKRD33, SF3A3, CDC42BPG, CST9, CHST6, SRRM3, PFKFB2, FLT4, FOXK2, LPL, RNF144A, XPC, ZFX, PAQR9, ADAR, IFNLR1,
UBE3B, RPL23A, SNPH, PEX6, POLR1F, TLE2, EDAR, KRT1, DOK3, BCL9L, A1BG, IGLL1, LY6K, B3GNT9, IL2RG, MYRIP

Link: http://www.targetscan.org/cgi-bin/targetscan/vert_70/targetscan.cgi?mirg=hsa-miR-4292
